Disease: Pulmonary Hypertension, Primary, Fenfluramine-Associated
Species: Homo sapiens
Database: DisGeNET, all sources
UMLS: C1969343
Class: Disease or Syndrome

Score 0.3 or more (7):
- BMPR2 (bone morphogenetic protein receptor type 2)
- CAV1 (caveolin 1)
- HDAC1 (histone deacetylase 1)
- KCNK3 (potassium two pore domain channel subfamily K member 3)
- SMAD9 (SMAD family member 9)
- HDAC4 (histone deacetylase 4)
- HDAC5 (histone deacetylase 5)
